Gene list: TH
Species: Homo sapiens
Database: Harmonizome dataset Pathway Commons Protein-Protein Interactions
Description: tyrosine hydroxylase. The protein encoded by this gene is involved in the conversion of tyrosine to dopamine. It is the rate-limiting enzyme in the synthesis of catecholamines, hence plays a key role in the physiology of adrenergic neurons. Mutations in this gene have been associated with autosomal recessive Segawa syndrome. Alternatively spliced transcript variants encoding different isoforms have been noted for this gene. [provided by RefSeq, Jul 2008] (NCBI Entrez Gene Database, 7054)
Link: http://www.ncbi.nlm.nih.gov/gene/7054
Set type: interacting protein
Association: protein-protein associations from low-throughput or high-throughput protein-protein interaction data
Measurement: association by data aggregation

Genes (23):
- CAMK2A (calcium/calmodulin dependent protein kinase II alpha)
- CAMK2G (calcium/calmodulin dependent protein kinase II gamma)
- CDK11B (cyclin dependent kinase 11B)
- CSNK2A1 (casein kinase 2 alpha 1)
- MAPK1 (mitogen-activated protein kinase 1)
- MAPK11 (mitogen-activated protein kinase 11)
- MAPK14 (mitogen-activated protein kinase 14)
- MAPK3 (mitogen-activated protein kinase 3)
- MAPKAPK2 (MAPK activated protein kinase 2)
- MAPKAPK5 (MAPK activated protein kinase 5)
- PPP2R5D (protein phosphatase 2 regulatory subunit B'delta)
- PRKACA (protein kinase cAMP-activated catalytic subunit alpha)
- RPS6KA3 (ribosomal protein S6 kinase A3)
- RPS6KA5 (ribosomal protein S6 kinase A5)
- SLC18A2 (solute carrier family 18 member A2)
- SNCA (synuclein alpha)
- TYSND1 (trypsin like peroxisomal matrix peptidase 1)
- UBE2L3 (ubiquitin conjugating enzyme E2 L3)
- UBE2L6 (ubiquitin conjugating enzyme E2 L6)
- YWHAB (tyrosine 3-monooxygenase/tryptophan 5-monooxygenase activation protein beta)
- YWHAG (tyrosine 3-monooxygenase/tryptophan 5-monooxygenase activation protein gamma)
- YWHAQ (tyrosine 3-monooxygenase/tryptophan 5-monooxygenase activation protein theta)
- YWHAZ (tyrosine 3-monooxygenase/tryptophan 5-monooxygenase activation protein zeta)
